L-cystine transport
Dictyostelium discoideum, Gene Ontology annotations

The directed movement of L-cystine (also known as dicysteine) into, out of or within a cell, or between cells, by means of some agent such as a transporter or pore.

Identifier: GO:0015811
Parent terms: is a sulfur amino acid transport; is a neutral amino acid transport; is a L-amino acid transport; is a modified amino acid transport
Aspect: biological process
Evidence codes: IEA electronic annotation

Genes annotated directly (1):
- ctns (hypothetical protein): involved in, IEA
